# congenital disorder of glycosylation type IIv

Organism: Rattus norvegicus
Source: Rat Genome Database disease ontology annotations
Evidence codes: ISO sequence orthology

A congenital disorder of glycosylation type II that is characterized by neurodevelopmental delay and variable facial dysmorphisms and that has material basis in homozygous or compound heterozygous mutation in the EDEM3 gene on chromosome 1q25.

Genes annotated directly (1):
- Edem3 (ER degradation enhancing alpha-mannosidase like protein 3): ISO from OMIM; ISO from ClinVar PMID:25741868

Identifier: DOID:0051050
Synonyms: CDG2V; congenital disorder of glycosylation, type 2V; EDEM3-RELATED DISORDER
Parent terms: is a congenital disorder of glycosylation type II; is a autosomal recessive disease
